Compound: PK 11195
Species: Homo sapiens
Database: DSigDB
Evidence: PubChem bioassay activity

Targets (4):
- AR (androgen receptor): Potency 28.2349 uM; Ratio Potency (uM) 30.4873 uM; AR Potency (uM) 39.5373 uM
- NR3C1 (nuclear receptor subfamily 3 group C member 1): Potency 35.5456 uM
- PRKN (parkin RBR E3 ubiquitin protein ligase): Potency 20.5962 uM
- PTGER2 (prostaglandin E receptor 2): Active Concentration 20.0 uM
